Organism: Homo sapiens
Source: Harmonizome dataset DisGeNET Gene-Phenotype Associations
Set type: phenotype
Association: gene-phenotype associations curated from genetic association studies
Measurement: genetic association by data aggregation from genome-wide association and other genetic association studies

Genes (120):
ABCB1, ACKR3, ADCY1, ADCY8, ADH1B, ADH4, ADORA1, ADORA2A, ADRA1A, ADRA2A, ADRA2B, ARL6IP5, AVP, BCL2, BDNF, BRS3, CALM1, CALM2, CALM3, CCK, CCKBR, CHDH, CHRM5, CHRNA3, CHRNA4,
CHRNA5, CHRNA6, CHRNA7, CHRNB2, CHRNB4, CNR1, COMT, CPA1, CREB1, CRH, CRHR1, CRP, CXCR6, CYP2A6, CYP2B6, CYP2C9, CYP3A4, DBH, DIS3, DRD2, DRD4, EDNRA, ENPEP, FAAH, FOS,
FZD4, GFAP, GNAI1, GNAO1, GNAS, GPR151, GPR42, GPRC6A, GRIA1, GRIA2, GRIN2A, GRIN2B, GRM2, HCRT, HCRTR1, HRH1, HRH2, HTR1A, HTR1B, HTR2C, IFNA2, IL7, LGR6, LINC02210-CRHR1, LPAR2,
LPAR3, LRBA, MAPK1, MAPK3, MMP9, MRGPRX1, MRGPRX3, MRGPRX4, MTHFR, NAT2, NOS2, NPTX2, NPY, NPY2R, OPRD1, OPRK1, OPRL1, OPRM1, OXER1, PER1, PER2, PER3, PICALM, PNOC, POMC,
PPARG, PRL, REN, RHOA, RUNX2, SFRP2, SIRT1, SLC6A1, SLC6A3, SLC6A4, SMAD1, SMAD5, SMURF1, SNAP91, SORCS2, SST, SSTR4, TACR1, UGT2B7, WASF1

Set: Withdrawal Symptoms
Link: https://www.disgenet.org/browser/0/1/0/C0087169
